Set: Arf GTPase activating protein
Species: Homo sapiens
Database: Harmonizome dataset InterPro Predicted Protein Domain Annotations
Link: https://www.ebi.ac.uk/interpro/entry/IPR001164
Set type: protein domain
Association: protein-protein domain associations by sequence similarity to domain signatures
Measurement: association by computational motif search

Genes (28):
- ACAP1 (ArfGAP with coiled-coil, ankyrin repeat and PH domains 1)
- ACAP2 (ArfGAP with coiled-coil, ankyrin repeat and PH domains 2)
- ACAP3 (ArfGAP with coiled-coil, ankyrin repeat and PH domains 3)
- ADAP1 (ArfGAP with dual PH domains 1)
- ADAP2 (ArfGAP with dual PH domains 2)
- AGAP1 (ArfGAP with GTPase domain, ankyrin repeat and PH domain 1)
- AGAP11 (ArfGAP with GTPase domain, ankyrin repeat and PH domain 11)
- AGAP2 (ArfGAP with GTPase domain, ankyrin repeat and PH domain 2)
- AGAP3 (ArfGAP with GTPase domain, ankyrin repeat and PH domain 3)
- AGAP4 (ArfGAP with GTPase domain, ankyrin repeat and PH domain 4)
- AGAP5 (ArfGAP with GTPase domain, ankyrin repeat and PH domain 5)
- AGAP6 (ArfGAP with GTPase domain, ankyrin repeat and PH domain 6)
- AGAP9 (ArfGAP with GTPase domain, ankyrin repeat and PH domain 9)
- AGFG1 (ArfGAP with FG repeats 1)
- AGFG2 (ArfGAP with FG repeats 2)
- ARAP1 (ArfGAP with RhoGAP domain, ankyrin repeat and PH domain 1)
- ARAP2 (ArfGAP with RhoGAP domain, ankyrin repeat and PH domain 2)
- ARAP3 (ArfGAP with RhoGAP domain, ankyrin repeat and PH domain 3)
- ARFGAP1 (ARF GTPase activating protein 1)
- ARFGAP2 (ARF GTPase activating protein 2)
- ARFGAP3 (ARF GTPase activating protein 3)
- ASAP1 (ArfGAP with SH3 domain, ankyrin repeat and PH domain 1)
- ASAP2 (ArfGAP with SH3 domain, ankyrin repeat and PH domain 2)
- ASAP3 (ArfGAP with SH3 domain, ankyrin repeat and PH domain 3)
- GIT1 (GIT ArfGAP 1)
- GIT2 (GIT ArfGAP 2)
- SMAP1 (small ArfGAP 1)
- SMAP2 (small ArfGAP2)
